Cell type: Platelet, Plasma
Species: Homo sapiens
Database: CellMarker 2.0
Cell Ontology: CL:0000233
Papers: A flow cytometric method for characterization of circulating cell-derived microparticles in plasma. Journal of extracellular vesicles 2014 (PMID 24511371)
Tissue: Plasma
Condition: normal

Marker genes (1):
- ITGA2B (integrin subunit alpha 2b): reported as CD41; experiment (PMID 24511371)
